acquired immunodeficiency syndrome; hiv infections
Homo sapiens, Harmonizome dataset GAD Gene-Disease Associations

disease cluster belonging to disease group infection (Genetic Association Database)

Set type: disease
Association: gene-disease associations curated from genetic association studies
Measurement: genetic association by data aggregation from genome-wide association and other genetic association studies

Genes (17):
CYP3A4 RNF39 CCL3L1 HLA-A CCR2 HLA-DRB1 HCP5 HLA-C CD4 ABCB1 HLA-B POLR1H MBL2 CYLC1 CCR5 CYP2B6 RPS6KA6
